Compound: Eletriptan
Species: Homo sapiens
Database: DSigDB
Evidence: approved drug, PubChem bioassay activity

Targets (5):
- HTR1A (5-hydroxytryptamine receptor 1A)
- HTR1B (5-hydroxytryptamine receptor 1B)
- HTR1D (5-hydroxytryptamine receptor 1D)
- HTR1E (5-hydroxytryptamine receptor 1E)
- HTR1F (5-hydroxytryptamine receptor 1F)
